GO term: tRNA 5-taurinomethyluridine synthase activity
Species: Aspergillus nidulans FGSC A4
Database: Gene Ontology annotations
Description: Catalysis of the reaction: 5,10-methylenetetrahydrofolate + taurine + GTP + H2O + uridine34 in tRNA + A = 7,8-dihydrofolate + GDP + phosphate + 5-taurinomethyluridine34 in tRNA + H+ + AH2.
Identifier: GO:0160236
Parent terms: is a transferase activity; is a catalytic activity, acting on a tRNA
Aspect: molecular function
Evidence codes: IBA biological aspect of ancestor

Genes annotated directly (1):
- ANIA_06577 (tRNA modification protein MTO1): contributes to, IBA
